Organism: Homo sapiens
Source: Enrichr library Jensen COMPARTMENTS
Set type: proteins located in a subcellular compartment
Resource: http://compartments.jensenlab.org/

Genes (58):
- TP53INP1 (tumor protein p53 inducible nuclear protein 1)
- TFAP2A (transcription factor AP-2 alpha)
- MTO1 (mitochondrial tRNA translation optimization 1)
- CYP2C19 (cytochrome P450 family 2 subfamily C member 19)
- EPHB2 (EPH receptor B2)
- AGPAT4 (1-acylglycerol-3-phosphate O-acyltransferase 4)
- CACNA1A (calcium voltage-gated channel subunit alpha1 A)
- FDPS (farnesyl diphosphate synthase)
- TBK1 (TANK binding kinase 1)
- CLDN4 (claudin 4)
- RPE (ribulose-5-phosphate-3-epimerase)
- FDXR (ferredoxin reductase)
- SHMT1 (serine hydroxymethyltransferase 1)
- SP100 (SP100 nuclear body protein)
- CPE (carboxypeptidase E)
- PSEN1 (presenilin 1)
- CYP2C18 (cytochrome P450 family 2 subfamily C member 18)
- AP1S1 (adaptor related protein complex 1 subunit sigma 1)
- DEGS1 (delta 4-desaturase, sphingolipid 1)
- LBR (lamin B receptor)
- SLC25A3 (solute carrier family 25 member 3)
- AP2B1 (adaptor related protein complex 2 subunit beta 1)
- BFSP2 (beaded filament structural protein 2)
- IFT172 (intraflagellar transport 172)
- LRP5 (LDL receptor related protein 5)
- UBE3B (ubiquitin protein ligase E3B)
- PCOLCE (procollagen C-endopeptidase enhancer)
- APC2 (APC regulator of Wnt signaling pathway 2)
- DDX5 (DEAD-box helicase 5)
- FAAH (fatty acid amide hydrolase)
- CPEB1 (cytoplasmic polyadenylation element binding protein 1)
- CLPP (caseinolytic mitochondrial matrix peptidase proteolytic subunit)
- PC (pyruvate carboxylase)
- RHO (rhodopsin)
- NUMBL (NUMB like endocytic adaptor protein)
- CDIPT (CDP-diacylglycerol--inositol 3-phosphatidyltransferase)
- PES1 (pescadillo ribosomal biogenesis factor 1)
- NCF4 (neutrophil cytosolic factor 4)
- AP2S1 (adaptor related protein complex 2 subunit sigma 1)
- AGPAT3 (1-acylglycerol-3-phosphate O-acyltransferase 3)
- CBX8 (chromobox 8)
- GZMM (granzyme M)
- DYNLL1 (dynein light chain LC8-type 1)
- WARS1 (tryptophanyl-tRNA synthetase 1)
- ARPP21 (cAMP regulated phosphoprotein 21)
- CSNK1G3 (casein kinase 1 gamma 3)
- IMPACT (impact RWD domain protein)
- RNPEP (arginyl aminopeptidase)
- SPX (spexin hormone)
- SLC26A2 (solute carrier family 26 member 2)
- TYRP1 (tyrosinase related protein 1)
- SERPINF2 (serpin family F member 2)
- PECR (peroxisomal trans-2-enoyl-CoA reductase)
- AGPAT2 (1-acylglycerol-3-phosphate O-acyltransferase 2)
- LMOD1 (leiomodin 1)
- DECR1 (2,4-dienoyl-CoA reductase 1)
- STOM (stomatin)
- AGPAT5 (1-acylglycerol-3-phosphate O-acyltransferase 5)

Set: Phycobilisome
